Organism: Xenopus tropicalis
Source: Gene Ontology annotations
Aspect: cellular component
Evidence codes: IBA biological aspect of ancestor; IEA electronic annotation

Genes annotated directly (2):
- dr1 (down-regulator of transcription 1): part of, IEA; IBA
- drap1: part of, IBA

GO term: negative cofactor 2 complex
A heterodimeric protein complex that can stably associate with TATA-binding protein on promoters, thereby preventing the assembly of transcription factors TFIIA and TFIIB and leading to repression of RNA polymerase II transcription. The two subunits, NC2alpha (Drap1) and NC2beta (Dr1), dimerize through histone fold domains of the H2A/H2B type present in the amino termini.
Identifier: GO:0017054
Parent terms: is a RNA polymerase II transcription repressor complex
